Organism: Dictyostelium discoideum
Source: Gene Ontology annotations
Aspect: molecular function
Evidence codes: IBA biological aspect of ancestor

Genes annotated directly (2):
- DDB_G0268786 (hypothetical protein): enables, IBA
- pfkA (hypothetical protein): enables, IBA

GO term: fructose-6-phosphate binding
Binding to fructose 6-phosphate.
Identifier: GO:0070095
Synonyms: fructose 6-phosphate binding
Parent terms: is a anion binding; is a carbohydrate derivative binding
